# Transcription of E2F targets under negative control by DREAM complex

Organism: Homo sapiens
Source: Harmonizome dataset Reactome Pathways 2024
Set type: pathway
Association: protein-pathway associations from curated pathways
Measurement: association by literature curation

Genes (19):
- LIN9 (lin-9 DREAM MuvB core complex component)
- E2F5 (E2F transcription factor 5)
- PCNA (proliferating cell nuclear antigen)
- RBBP4 (RB binding protein 4, chromatin remodeling factor)
- MAX (MYC associated transcriptional regulator X)
- CDC25A (cell division cycle 25A)
- LIN37 (lin-37 DREAM MuvB core complex component)
- MYC (MYC proto-oncogene, bHLH transcription factor)
- TOP2A (DNA topoisomerase II alpha)
- RBL2 (RB transcriptional corepressor like 2)
- CDC6 (cell division cycle 6)
- TFDP1 (transcription factor Dp-1)
- HDAC1 (histone deacetylase 1)
- TFDP2 (transcription factor Dp-2)
- E2F1 (E2F transcription factor 1)
- LIN54 (lin-54 DREAM MuvB core complex component)
- RBL1 (RB transcriptional corepressor like 1)
- E2F4 (E2F transcription factor 4)
- LIN52 (lin-52 DREAM MuvB core complex component)

Link: https://reactome.org/PathwayBrowser/#/R-HSA-1362277
